GO term: DNA/RNA hybrid binding
Species: Homo sapiens
Database: Gene Ontology annotations
Description: Binding to a RNA/DNA hybrid.
Identifier: GO:0071667
Synonyms: RNA/DNA hybrid binding
Parent terms: is a nucleic acid binding
Aspect: molecular function
Evidence codes: IDA direct assay; IEA electronic annotation; IPI physical interaction

Genes annotated directly (5):
- POLR3B (RNA polymerase III subunit B): enables, IDA PMID:34675218; IEA
- POLR3A (RNA polymerase III subunit A): enables, IDA PMID:34675218
- PRIM2 (DNA primase subunit 2): enables, IDA PMID:26975377
- POLR1A (RNA polymerase I subunit A): enables, IDA PMID:34671025
- POLR1B (RNA polymerase I subunit B): enables, IDA PMID:34671025; IEA

Complexes and other annotated entities (1):
- RNase H2 complex: enables, IPI PMID:21177858
